late endosomal microautophagy
Canis lupus familiaris, Gene Ontology annotations

The autophagy process by which cytosolic proteins targeted for degradation are tagged with a chaperone and are directly transferred into and degraded in a late endosomal compartment.

Identifier: GO:0061738
Parent terms: is a microautophagy
Aspect: biological process
Evidence codes: IEA electronic annotation

Genes annotated directly (1):
- VPS4A (vacuolar protein sorting 4 homolog A): involved in, IEA
